Transcription factor: FOXM1 (forkhead box M1)
Species: Homo sapiens
Database: ChEA3 tissue library, circulatory
Content: genes co-expressed with the factor in samples of this tissue

Co-expressed genes (300):
TACC3, GTSE1, ASF1B, RRM2, KIFC1, MCM6, TPX2, KIF18B, SPAG5, CENPA, PLK1, TYMS, ZWINT, KIF4A, ESPL1, DNMT1, BUB1, TIMELESS, SACK1D, SAPCD2, BUB1B, CDC25C, INCENP, OIP5, CDCA3,
MCM4, MCM3, MELK, SKA3, NCAPD2, PSRC1, TCF19, CHAF1A, STIL, NCAPG2, CDC20, DTL, MTHFD1, RPA1, PRC1, NCAPD3, RMI2, DEPDC1B, CDCA8, CCNB2, KIF22, MCM7, NCAPH, DDX12P, TROAP,
AURKA, PHF19, AURKB, GMNN, DHFR, EZH2, RHNO1, MKI67, KIF20A, CDC6, NDC80, CDKN3, TUBA1B, UNG, FEN1, GOT2, KIF23, TK1, CDC45, HMGN2, CCNB1, POLA2, HJURP, LIG1, EXO1,
CDCA5, GINS2, NUF2, TICRR, TCOF1, FBXO43, BIRC5, POC1A, FANCA, CTD-2116N17.1, CIT, NUSAP1, TTK, PCNA, MCM5, TUBB4B, CEP55, CKAP2L, MTFR2, RAD51AP1, ERCC6L, DCLRE1B, ORC1, CENPO, KIF11,
RACGAP1, CSE1L, PBK, PLK4, PRIM1, PARP1, MCM2, SSRP1, FANCG, ILF3, RP11-22B23.1, CDCA2, NEK2, CENPN, FBXO5, CHTF18, FANCI, HASPIN, UBE2C, PTTG1, PIMREG, DDIAS, SAE1, SUV39H1, TRIP13,
MND1, DBF4B, RFWD3, TOP2A, CCNA2, SMARCD1, EWSR1, SNRPA, DNAJC9, DDX11, PRR11, HNRNPAB, CCNF, XRCC6, PA2G4, STMN1, GINS3, ATAD2, MGME1, NASP, DSN1, CDC25A, ETV4, RFC2, MSH2,
DTYMK, RANBP1, RCC1, RFC5, PRPF19, JPT2, CHAF1B, CDCA7, BLM, DAZAP1, DONSON, H2AX, SMC1A, ENSA, SHMT1, PIF1, TUBB, DROSHA, CDCA4, ARHGAP11A, WDR62, MYBL2, LMNB1, SHCBP1, PARP2,
SNRPB, POLE2, NEIL3, TMEM106C, HMGB3, TMEM109, MCM10, RUMY3, MAD2L1, EXOSC10, CS, CENPH, NDE1, NCAPG, RFC3, NUP85, POLE, TUBA1C, FBL, KIF2C, E2F1, SMPD4, CDK1, RBM14, KHDRBS1,
DDX39B, BRCA1, SF3A1, C5orf34, YBX1, TRAIP, UBE2T, PAQR4, CDKN2C, HMMR, PKMYT1, CDK2, RAD51, RRM1, DHCR24, KIF15, SLC25A5, NUP188, CDT1, TTF2, ATP5MC1P4, DYNC2I2, KIF18A, TUBG1, CENPM,
HDGF, PRELID1, NSD2, YWHAE, LMNB2, RAD54L, KPNA2, KIF24, CKS1B, WRAP53, NDC1, E2F2, TEAD4, DUT, ATP5F1B, CHEK1, DCTPP1, SPC25, MXD3, RP11-551L14.8, ARHGAP19, CENPW, REEP4, WDR5, KHK,
PPIA, AC006449.1, AC006449.2, YWHAB, BCL2L12, U2AF2, ECT2, TEDC2, SRRT, TEX14BP, CENPF, DDX39A, PPP5C, SMC2, PSMC3IP, TMPO, NELFCD, PTGES3, RUMY1, NUP62, HDAC1, CFL1, CEP85, HYLS1, SF3A3,
PSMC3, UBR7, SGO1, PSMC5, ZNF367, PAICS, APOBEC3B, HAUS1, PCBD1, LIN9, RECQL4, CCDC34, DIAPH1, CYB5B, ACTL6A, SKA1, POLE3, RNASEH2A, PSMB2, GINS4, USP39, RP11-599J14.2, HNRNPM, MDC1, RP11-381E24.1
